TRIM39
Homo sapiens, Harmonizome dataset NURSA Protein-Protein Interactions

tripartite motif containing 39. The protein encoded by this gene is a member of the tripartite motif (TRIM) family. The TRIM motif includes three zinc-binding domains, a RING, a B-box type 1 and a B-box type 2, and a coiled-coil region. The function of this protein has not been identified. This gene lies within the major histocompatibility complex class I region on chromosome 6. Alternate splicing results in two transcript variants encoding different isoforms. [provided by RefSeq, Jul 2008] (NCBI Entrez Gene Database, 56658)

Link: http://www.ncbi.nlm.nih.gov/gene/56658
Set type: interacting protein
Association: protein-protein associations by co-occurrence of proteins in complexes recovered using IP-MS
Measurement: protein complex by immuno-precipitation followed by mass spectrometry

Genes (24):
TRIM25, TRMT1, PTBP2, COX4I1, CPD, ABRAXAS2, MTMR2, DRC2, SYCP2L, MAP4K4, RAPGEF6, NES, HMGXB4, FLACC1, JAKMIP2, LRIG1, NIPBL, ANKRD11, PYGL, SYNE1, ENPP2, KCTD3, DNAH2, IPO9
